plasma membrane lactate transport
Mus musculus, Gene Ontology annotations

The directed movement of lactate across a plasma membrane.

Identifier: GO:0035879
Synonyms: lactate plasma membrane transport
Parent terms: is a lactate transmembrane transport
Child terms with annotated genes: lactic acid secretion (3)
Aspect: biological process
Evidence codes: IBA biological aspect of ancestor; IEA electronic annotation; IMP mutant phenotype; ISO sequence orthology; ISS sequence or structural similarity

Genes annotated directly (4):
- Slc16a3 (solute carrier family 16 (monocarboxylic acid transporters), member 3): involved in, ISO; IEA
- Emb (embigin): involved in, ISS; ISO
- Slc16a7 (solute carrier family 16 (monocarboxylic acid transporters), member 7): involved in, IBA; ISO; IEA
- Slc16a1 (solute carrier family 16 (monocarboxylic acid transporters), member 1): involved in, IMP (occurs in white adipocyte) PMID:29026134; ISS; IBA; ISO; 1 more

Further genes annotated to more specific terms (3):
Acacb Myc Slc25a12
